Organism: Rattus norvegicus
Source: Rat Genome Database disease ontology annotations
Evidence codes: ISO sequence orthology

Genes annotated directly (1):
- Adam10 (ADAM metallopeptidase domain 10): ISO from ClinVar PMID:25741868 | susceptibility, ISO from OMIM

Disease: reticulate acropigmentation of Kitamura
A pigmentation disease characterized by lesions that initially arise as letiginous, hyperpigmented macules in a reticular pattern on the dorsal aspect of the hands and feet. Over time, lesions may spread proximally and may darken; palmoplantar pitting and dermatoglyphic disruption may also be present.
Identifier: DOID:0060258
Synonyms: Acropigmentatio Reticularis; Kitamura Reticulate Acropigmentation; RAK; RAPK; Reticulate Pigmentation of Kitamura; RPK
Parent terms: is a Dowling-Degos disease
